# POLR3C (RNA polymerase III subunit C)

Organism: Homo sapiens
Source: ChIP-Atlas target genes
Method: ChIP-seq peaks within 1 kb of the transcription start site, averaged over public experiments; at most 1,000 genes are listed

Genes ranked by mean peak score (485):
PPEF1, PLEKHG2, SMARCC2, FBXO31, CFAP418, ZNF839, LTA4H, H4C8, NCOA7, MYNN, METTL26, HSPA6, MED16, BCAR3, WBP4, ELF1, TIA1, LUC7L2, FMC1-LUC7L2, FMC1, SACM1L, KNL1, PPP6R3, GSTA4, DCT,
TMEM259, POLG, B4GAT1, RAB11A, NDUFS7, ILF2, PRMT5, PAMR1, MTRNR2L2, RPS29, SLC27A4, LASP1, DPP9, HMGN4, MTRNR2L8, POLR3E, SHF, CCDC107, RNASE4, ANG, GABARAPL1, OR1F1, ANAPC5, NUP85, ALOXE3,
SF3A3, HNRNPA1L2, FDPS, PEX3, ADAT2, SLC25A53, ZZEF1, CYB5D2, NUDT5, CDC123, SLC25A44, SOWAHA, RAC1, API5, KIF18B, NANS, ZNF100, NLE1, COPB2, NOP2, PIH1D1, ALDH16A1, ARNT, NUMA1, PIK3R4,
PHF11, TAF2, CDKL4, PDPK1, SNRPD1, PSMC3, ZBTB35, RNF24, NUDT13, NAE1, NIPA2, NIPA1, FAABTP, SMIM20, RPN2, MROH8, JUN, ATP13A1, FEM1A, RSL1D1, EXOSC8, ALG5, MTARC1, CPSF1, POLR2B,
NOA1, TMEM41A, NEMF, EFTUD2, TRAPPC14, TSACC, CCT3, RCC1, C9orf85, RAB11B, ALDH7A1, SPEF2, PRICKLE3, SMC3, NBDY, CPN2, DNAJC14, PHB2, MDM2, FDXACB1, ETHE1, CFAP68, SHLD2, GLUD1, PARP2,
RNF187, DENND6A, ZNF57, RSBN1L, LDAH, TMEM67, TPRA1, MCM2, KPNA5, RPS21, AP3B1, FAM220A, MPP2, TFB2M, CNST, PPP1R37, MAP2K5, SARAF, MTMR12, SCAF11, ZNF789, NEMP1, POLR2G, NOL10, SLC25A16,
PPP2R2A, DNAAF2, RND2, INTS5, UQCRH, LRRC41, TPST1, SS18L2, TENT2, SCARB1, SUZ12, LUZP1, MIB2, HSD17B11, PTCD2, MRPS27, LIMA1, SMU1, SIRT4, DHX16, ITPA, POLE2, CTDSP2, DAGLB, FAM168B,
RPLP0, AURKB, RPGR, ATP5IF1, KPNA6, UBOX5, FASTKD5, UTP20, EEF1A1, SEC61G, HDGFL2, PRSS27, PAM16, TENT5B, RPL36, ZNF628, DDX3X, TAF9, RAD17, AK6, RPS4X, ADRM1, PLS3, LIMS1, PSMB2,
ZSCAN31, SEC63, ICMT, UBE4B, H4C15, H4C14, RAB13, BORCS7, ACOT9, HLA-E, HYKK, CDT1, POLR2J3, TBC1D5, PRKDC, TOR1A, GBA1, HEMK1, ZBTB37, E2F3, HNRNPM, GNA11, CNBP, GLDC, HLA-DQA1,
TAP2, MYC, TNFRSF10A, DDX21, DDA1, PGAM1, MANBAL, NEK2, SF3B3, COG4, ZBTB4, POLR2A, SOX4, HNRNPUL1, MED11, SEC11A, RPL24, MID1, ID2, MICU2, APOOL, RPL3, MDM4, LMNA, SLIRP,
ALKBH1, RPL10, RPL11, AMD1, TUBB6, TBX3, MTCL2, RPL39, GON4L, PYROXD1, IMP4, VMA22, SSBP1, ZNF184, TRIB1, ERLEC1, BCAT2, ASB3, CDK5RAP3, ZBTB10, ZNF703, TEN1, ACOX1, ZNF346, PMAIP1,
BRD2, BSG, RB1CC1, SNX16, NCAPH, EYA3, VPS33A, HNRNPH2, MVB12A, METTL23, JMJD6, TPD52L2, RPL36A-HNRNPH2, RPL36A, BTK, MCM7, CTSL, AP4M1, WDR74, PFKFB4, GPATCH1, HMBS, IFT38, RPL5, PRDX1,
DDX23, RPL15, NKIRAS1, RPL6, TMUB2, TICRR, RPL31, RPL12, LRSAM1, HPS6, STX1A, SRSF3, RPS2, BBS7, ZFAND1, RNF207, EIF4A2, ANP32E, PMS2, AIMP2, RPS12, RPUSD3, MORF4L2, MOSPD3, FOSB,
PKD1L2, TLE4, RELCH, PIGN, H3C2, SLC3A2, RAD51, IRS4, TBCE, AKR1A1, SMARCD2, RPL32, RPL35A, DRC9, EEF1G, KCTD11, MAP3K11, HNRNPA1, CBX5, ZNF503, RGPD2, RGPD1, H2BC12, H2AC19, H2AC18,
H2AC12, MORN3, SPTLC1, PORCN, HNRNPA0, NPRL3, CYTH2, UBC, SNRPB, TNFRSF12A, CPOX, ZNF718, DDIT3, RACK1, OIP5, NUSAP1, SNX3, DYM, H2BC10, AZIN1, RABGGTB, TXLNG, TMEM138, CYB561A3, PPIL3,
HES1, ALG13, SLC39A9, ERH, USP17L5, USP17L30, USP17L29, USP17L28, USP17L27, USP17L26, USP17L25, USP17L24, DVL3, GAGE8, GAGE2E, GAGE2D, GAGE13, MRPL45, HEY1, FAM161A, SMC1A, RIBC1, MTPAP, TBL1X, H3C4,
H2BC7, H2AC7, ABRAXAS2, XPO5, SAE1, POLH, AHDC1, PLA2G1B, ZDHHC7, ZNF34, RAB8A, HELB, SPATC1L, RPL13A, XBP1, RPL27, IMP3, CIZ1, USP42, TCF12, RHOB, CCSAP, SLC38A1, NDUFA13, ZNFX1,
TRA2B, SYPL2, TMEM14B, SCAF1, H2BC17, H2AC17, TATDN3, NSL1, USP13, RPL26, PCNA, S100A13, DDX39B, CHTOP, H2BC21, H2AC20, TPR, PPP1R15B, ODR4, EIF1AX, DEMA1, SFT2D2, IGHMBP2, ECI1, NUDT2,
KIF24, PAXBP1, THAP9, SEC31A, MCL1, ZKSCAN2, NBPF12, OGT, SINHCAF, CLK1, ACTR1B, SYCP2L, GSTP1, POMK, PRKRA, PJVK, ZBTB6, HSCB, COA7, CHEK2, ZZZ3, TPGS2, DNAJA3, CCT2, SF3B6,
FAM228B, RPL41, PDIA6, MAP3K10, H1-2, COPS4, SRSF7, TAF1D, BKGD, RBMX
